Gene set: STAT3-29892750-EML-MOUSE-BONEMARROW
Species: Mus musculus (genes given as human orthologs)
Database: Harmonizome dataset ChEA Transcription Factor Targets 2022
Study: PMID:29892750
Set type: transcription factor
Association: target gene-transcription factor associations from low-throughput or high-throughput transcription factor functional studies
Measurement: association by data aggregation

Genes (358):
ABCE1, ABHD13, ACTR3, ACTR8, AFTPH, AMN1, AMZ2, ANAPC15, ANAPC2, ANKRA2, AP1M1, AP5Z1, ARAP1, ARHGAP12, ARPC2, ATF7IP, ATG16L1, ATG3, ATP13A3, ATP6V0A1, ATP6V0D1, ATP6V1E1, BIRC2, BIRC6, BMP2K,
BRD2, BRPF1, CBFB, CCDC124, CCDC97, CCNT1, CCNT2, CCT5, CD2BP2, CDC6, CDC7, CDK4, CDKN2AIP, CENPW, CHORDC1, CHRNA9, CLTA, CNOT10, CNOT4, CNOT8, COPG1, COX18, COX5B, COX7A2, CPA3,
CREM, CSTF2T, CTNNA3, CWC15, CYTH1, DAZAP1, DCAKD, DDIT3, DDX51, DHRS7B, DNAJA1, DNAJC8, DTYMK, DVL2, EAPP, EGF, EID1, EIF3D, EIF3K, EIF4B, EIF4E, ELP5, EMP3, EPN1, ERCC6L,
ERLIN2, ERP29, EXOC7, EXOSC4, EXOSC5, EYA2, FAF2, FASTKD4, FBXL22, FBXW7, FEM1C, FUT7, FZR1, GABARAP, GALNS, GCLM, GDI2, GLE1, GM2A, GMCL1, GPAA1, GPN2, GTF2A1, GTPBP4, HDLBP,
HEMGN, HEXIM2, HINT3, HNRNPC, HNRNPH1, HPS5, HSD17B12, HSP90AA1, HSPA4, HSPBP1, HSPE1, HSPH1, IER2, IFT20, IGF2BP3, IL3RA, ING3, IRF9, ITFG2, ITPKB, KDM3A, KDM5A, KDM5C, KHSRP, LAMTOR1,
LAMTOR3, LIG4, LIPE, LNPEP, LONP1, LRRC8A, LSM4, LTC4S, LY96, MAGOH, MAP3K14, MAP3K2, MAP4K3, MAZ, MCOLN1, MED18, MED26, MEI4, MEX3C, MFF, MIEF1, MILR1, MIS18A, MIS18BP1, MOCS2,
MRPL30, MRPL45, MRPL52, MRPS18B, MTMR4, N4BP2L2, NAA25, NAA50, NAPA, NAPG, NAPSA, NAT10, NCAPG2, NCF2, NCOA4, NDEL1, NEDD9, NFAT5, NFE2, NFXL1, NFYA, NGRN, NIP7, NIPBL, NKX2-1,
NME1, NNT, NOLC1, NOP2, NOVA1, NPM1, NPM3, NRGN, NUB1, NUBP2, NUCB1, NUDT9, NUP107, NUP153, NUP50, NUP54, OSER1, PCBP1, PDS5B, PET100, PEX12, PFKFB4, PHF12, PHF23, PIGM,
PIH1D1, PIK3CG, PLLP, PLPP1, PMM2, POLH, POLR2H, POU2F1, PPIP5K2, PPP1R8, PPP4C, PRAMEF8, PREB, PRKAG1, PRKRIP1, PRMT5, PRPF18, PRPF19, PRPF31, PRPF6, PRTN3, PSMA2, PSMA3, PSMA6, PSMB2,
PTGR2, PTPN11, PTPN23, RAB19, RAB6A, RABIF, RAD23B, RAD9B, RAE1, RALB, RAPGEF6, RASA1, RBM27, RDM1, RER1, RFESD, RFX3, RHEBP1, RMDN3, RNASEH2B, RNF167, RNF2, RNF40, RPL5, RPRD1A,
RPS14, RPS16, RPS19, RUNX1, SCAMP3, SCAMP4, SDE2, SEC23IP, SEC24C, SEH1L, SELPLG, SEPHS1, SEPTIN10, SERTAD2, SH3GL1, SHMT1, SIMC1, SLC16A13, SLC25A3, SLC25A38, SLU7, SLX4IP, SMAD4, SMAD5, SMARCC1,
SMNDC1, SNF8, SNRPA, SNX3, SNX8, SPA17, SPC24, SPTY2D1, SRRM1, SRSF1, STIM1, SUCNR1, SUCO, SURF6, TATDN2, TAX1BP1, TBC1D15, TBCE, TCEA2, TCTA, TEX14, TFAP4, TFR2, TFRC, TGIF1,
THAP6, THOC1, TJP2, TMEM185B, TMEM209, TMEM33, TMEM41B, TMEM87A, TMX1, TMX3, TOMM20, TPP2, TRAPPC8, TRAPPC9, TRIB2, TRIOBP, TRMO, TRMT2A, TSPAN17, TTC3, TXN2, TXNIP, TXNL4B, TYW1, U2SURP,
UAP1L1, UBA5, UBA6, UBAC2, UBALD1, UBXN1, UBXN6, UQCR11, URGCP, URM1, USF2, USP1, USP8, UTP3, VAPB, VPS11, VPS33A, VPS52, WDFY2, WDR37, WDR45B, WDR5, WIPI2, YLPM1, YWHAG,
YY1, ZBTB24, ZC3H3, ZCCHC7, ZDHHC12, ZFPL1, ZFPM1, ZMYM6
